Organism: Sus scrofa
Source: Gene Ontology annotations
Aspect: biological process
Evidence codes: IEA electronic annotation

Genes annotated directly (1):
- CRHBP: involved in, IEA

Further genes annotated to more specific terms (4):
- CRH
- CRHR1
- GHRL (ghrelin and obestatin prepropeptide)
- UCN (urocortin)

GO term: regulation of corticotropin secretion
Any process that modulates the frequency, rate or extent of the regulated release of corticotropic hormone from a cell.
Identifier: GO:0051459
Synonyms: regulation of ACTH secretion; regulation of adrenocorticotropic hormone secretion; regulation of adrenocorticotropin secretion; regulation of adrenotropin hormone secretion; regulation of adrenotropin secretion; regulation of corticotropic hormone secretion
Parent terms: is a regulation of endocrine process; is a regulation of peptide hormone secretion
Regulates: regulates corticotropin secretion
Child terms with annotated genes: negative regulation of corticotropin secretion (1); positive regulation of corticotropin secretion (4)
